Disease: dilated cardiomyopathy
Species: Caenorhabditis elegans
Database: Alliance of Genome Resources disease annotations
Description: An intrinsic cardiomyopathy that is characterized by an an enlarged heart and damage to the myocardium causing the heart to pump blood inefficiently.
Identifier: DOID:12930
Synonyms: congestive cardiomyopathies; congestive cardiomyopathy; dilated cardiomyopathies; LEFT VENTRICULAR DILATATION
Parent terms: is a intrinsic cardiomyopathy; is a Cardiomegaly
Child terms with annotated genes: catecholaminergic polymorphic ventricular tachycardia 1 (1); dilated cardiomyopathy 2C (1); dilated cardiomyopathy 2D (1); dilated cardiomyopathy 2E (1); dilated cardiomyopathy 2G (1); 3-methylglutaconic aciduria type 5 (1); dilated cardiomyopathy 1C (1); dilated cardiomyopathy 1A (12); dilated cardiomyopathy 1D (4); dilated cardiomyopathy 1V (3); dilated cardiomyopathy 1AA (1); dilated cardiomyopathy 1H (6); dilated cardiomyopathy 1G (2); dilated cardiomyopathy 1I (4); dilated cardiomyopathy 1NN (1); dilated cardiomyopathy 1GG (2); dilated cardiomyopathy 1L (1); dilated cardiomyopathy 1J (1); dilated cardiomyopathy 1B (5); dilated cardiomyopathy 1X (5); dilated cardiomyopathy 1W (1); dilated cardiomyopathy 1M (1); dilated cardiomyopathy 1II (6); dilated cardiomyopathy 1EE (4); dilated cardiomyopathy 1S (5); dilated cardiomyopathy 1U (1); dilated cardiomyopathy 1Y (1); dilated cardiomyopathy 1FF (4); dilated cardiomyopathy 2A (4); dilated cardiomyopathy 3B (1); dilated cardiomyopathy-hypergonadotropic hypogonadism syndrome (6); peripartum cardiomyopathy (1)
Evidence codes: IEA electronic annotation

Associated genes (205):
- ccb-2: implicated via orthology, IEA based on CACNB4 (Hsa)
- nhr-116: implicated via orthology, IEA based on Rxra (Mmu)
- rtfo-1: implicated via orthology, IEA based on Rtf1 (Mmu)
- unc-55: implicated via orthology, IEA based on Nr2f2 (Mmu)
- cas-2 (C-CAP/cofactor C-like domain-containing protein): implicated via orthology, IEA based on CAP2 (Hsa), Cap2 (Mmu)
- Y71H2AM.6 (DNA/pantothenate metabolism flavoprotein C-terminal domain-containing protein;Myotubularin phosphatase domain-containing protein): implicated via orthology, IEA based on CAB2 (Sce), Ppcs (Dme)
- mlc-2: implicated via orthology, IEA based on MYL2 (Hsa)
- eef-1A.1: implicated via orthology, IEA based on TEF2 (Sce)
- cyp-33C6: marker via orthology, IEA based on CYP2C19 (Hsa)
- tmd-2: implicated via orthology, IEA based on Lmod2 (Mmu)
- nhr-148: implicated via orthology, IEA based on Rxra (Mmu)
- cyp-34A2: marker via orthology, IEA based on CYP2C19 (Hsa)
- ogdh-1: implicated via orthology, IEA based on Ogdh1 (Dme)
- ceh-89: marker via orthology, IEA based on HOPX (Hsa)
- snai-1: implicated via orthology, IEA based on Snai1 (Mmu)
- emb-9: marker via orthology, IEA based on COL4A5 (Hsa)
- eya-1: implicated via orthology, IEA based on EYA4 (Hsa)
- rab-1: implicated via orthology, IEA based on Rab1a (Mmu)
- fat-3: marker via orthology, IEA based on FADS2 (Hsa)
- nep-23: marker via orthology, IEA based on ECE1 (Hsa)
- M03D4.4: implicated via orthology, IEA based on VEZF1 (Hsa)
- ifb-2: implicated via orthology, IEA based on LMNA (Hsa)
- ccb-1: implicated via orthology, IEA based on CACNB4 (Hsa)
- cnb-1: implicated via orthology, IEA based on PPP3R1 (Hsa), Ppp3r1 (Mmu)
- trx-4: marker via orthology, IEA based on TXN (Hsa)
- rol-1: marker via orthology, IEA based on COL21A1 (Hsa)
- dgn-2: implicated via orthology, IEA based on Dag1 (Mmu)
- cyp-34A1: marker via orthology, IEA based on CYP2C19 (Hsa)
- lmn-1: implicated via orthology, IEA based on LMNA (Hsa)
- irx-1: marker via orthology, IEA based on IRX5 (Hsa)
- cle-1: implicated via orthology, IEA based on Mp (Dme)
- cyp-33C11: marker via orthology, IEA based on CYP2C19 (Hsa)
- ppcd-1: implicated via orthology, IEA based on CAB3 (Sce), SIS2 (Sce), VHS3 (Sce)
- sptf-3: implicated via orthology, IEA based on SP4 (Hsa)
- nhr-173: implicated via orthology, IEA based on Rxra (Mmu)
- acn-1: implicated via orthology, IEA based on ACE (Hsa)
- cdk-8: implicated via orthology, IEA based on CDK8 (Hsa)
- srp-6: implicated via orthology, IEA based on AGT (Hsa) | marker via orthology, IEA based on Agt (Rno)
- cyp-35B3: marker via orthology, IEA based on CYP2C19 (Hsa)
- elt-4: implicated via orthology, IEA based on GATA5 (Hsa)
- nhr-60: implicated via orthology, IEA based on Rxra (Mmu)
- cyp-35B1 (CYtochrome P450 family): marker via orthology, IEA based on CYP2C19 (Hsa)
- cyp-33C7: marker via orthology, IEA based on CYP2C19 (Hsa)
- cyp-35A1: marker via orthology, IEA based on CYP2C19 (Hsa)
- nhr-209: implicated via orthology, IEA based on Rxra (Mmu)
- cyp-36A1: marker via orthology, IEA based on CYP2C19 (Hsa)
- tnt-2: implicated via orthology, IEA based on TNNT2 (Hsa)
- cyp-35A5: marker via orthology, IEA based on CYP2C19 (Hsa)
- cyp-33E1: marker via orthology, IEA based on CYP2C19 (Hsa)
- cyp-34A8: marker via orthology, IEA based on CYP2C19 (Hsa)
- pros-1: implicated via orthology, IEA based on Prox1 (Mmu)
- mtch-1: implicated via orthology, IEA based on Mtch (Dme)
- sex-1: implicated via orthology, IEA based on RARA (Hsa)
- cyp-33C2: marker via orthology, IEA based on CYP2C19 (Hsa)
- cts-1: implicated via orthology, IEA based on CS (Hsa)
- ragc-1: implicated via orthology, IEA based on RRAGC (Hsa)
- nhr-147: implicated via orthology, IEA based on Rxra (Mmu)
- ctl-3 (Catalase): marker via orthology, IEA based on CAT (Hsa)
- tni-3: implicated via orthology, IEA based on TNNI3 (Hsa), wupA (Dme)
- itr-1: implicated via orthology, IEA based on ITPR1 (Hsa)
- cyp-33D1 (CYtochrome P450 family): marker via orthology, IEA based on CYP2C19 (Hsa)
- cas-1: implicated via orthology, IEA based on CAP2 (Hsa), Cap2 (Mmu)
- nhr-149: implicated via orthology, IEA based on Rxra (Mmu)
- dach-1: marker via orthology, IEA based on CYP2C19 (Hsa)
- sel-15: implicated via orthology, IEA based on TNNI3K (Hsa)
- eef-1A.2: implicated via orthology, IEA based on TEF2 (Sce)
- unc-43: implicated via orthology, IEA based on Camk2d (Rno)
- nep-6: marker via orthology, IEA based on ECE1 (Hsa)
- ketn-1: marker via orthology, IEA based on OBSCN (Hsa)
- elt-2: implicated via orthology, IEA based on GATA5 (Hsa)
- fli-1: implicated via orthology, IEA based on FLII (Hsa)
- lim-7 (LIM/homeobox protein lim-7): implicated via orthology, IEA based on ISL1 (Hsa)
- cyp-23A1: marker via orthology, IEA based on CYP2C19 (Hsa)
- nhr-36 (Nuclear hormone receptor E75): implicated via orthology, IEA based on Rxra (Mmu)
- pkc-2: implicated via orthology, IEA based on PRKCA (Hsa), PRKCB (Hsa)
- nhr-208: implicated via orthology, IEA based on Rxra (Mmu)
- W02D3.12: implicated via orthology, IEA based on Sdhaf4 (Mmu)
- cyp-34A10: marker via orthology, IEA based on CYP2C19 (Hsa)
- mef-2 (MEF2 transcription factor homolog): implicated via orthology, IEA based on MEF2A (Hsa)
- cyp-35D1: marker via orthology, IEA based on CYP2C19 (Hsa)
- sod-3: implicated via orthology, IEA based on SOD2 (Hsa), Sod2 (Mmu)
- ctl-2: marker via orthology, IEA based on CAT (Hsa)
- npp-9: marker via orthology, IEA based on RANBP1 (Hsa)
- let-23: marker via orthology, IEA based on ERBB2 (Hsa) | implicated via orthology, IEA based on EGFR (Hsa), Egfr (Rno), Erbb2 (Mmu)
- nep-10: marker via orthology, IEA based on ECE1 (Hsa)
- cat-4: marker via orthology, IEA based on GCH1 (Hsa)
- nep-13: marker via orthology, IEA based on ECE1 (Hsa)
- tbx-33 (Putative T-box protein 33): marker via orthology, IEA based on TBX21 (Hsa)
- cyp-35A3: marker via orthology, IEA based on CYP2C19 (Hsa)
- gpx-3: implicated via orthology, IEA based on GPX1 (Hsa)
- cyp-33C8: marker via orthology, IEA based on CYP2C19 (Hsa)
- zmp-5: marker via orthology, IEA based on MMP14 (Hsa), MMP2 (Hsa); IEA based on MMP1 (Hsa) | implicated via orthology, IEA based on MMP1 (Hsa)
- pat-4: implicated via orthology, IEA based on Ilk (Mmu)
- ifa-1: implicated via orthology, IEA based on LMNA (Hsa)
- lag-1 (Suppressor of hairless protein homolog): implicated via orthology, IEA based on RBPJ (Hsa)
- cyp-33D3: marker via orthology, IEA based on CYP2C19 (Hsa)
- nep-3: marker via orthology, IEA based on ECE1 (Hsa)
- nhr-154 (Nuclear hormone receptor family member nhr-154): implicated via orthology, IEA based on Rxra (Mmu)
- R04A9.7: marker via orthology, IEA based on Rps6kb1 (Rno)
- cyp-35B2: marker via orthology, IEA based on CYP2C19 (Hsa)
- sel-12: implicated via orthology, IEA based on Psn (Dme)
- cyp-35A2: marker via orthology, IEA based on CYP2C19 (Hsa)
- orai-1: implicated via orthology, IEA based on Orai (Dme)
- ifc-1: implicated via orthology, IEA based on LMNA (Hsa)
- aptf-1: marker via orthology, IEA based on TFAP2A (Hsa)
- srp-7: marker via orthology, IEA based on Agt (Rno) | implicated via orthology, IEA based on AGT (Hsa)
- sod-2: implicated via orthology, IEA based on SOD2 (Hsa), Sod2 (Mmu)
- ced-3: marker via orthology, IEA based on Casp3 (Rno), Casp8 (Rno)
- mlc-1: implicated via orthology, IEA based on MYL2 (Hsa)
- ptp-2 (Tyrosine-protein phosphatase non-receptor type ptp-2): implicated via orthology, IEA based on Ptpn11 (Mmu)
- unc-94: implicated via orthology, IEA based on Tmod1 (Mmu)
- nhr-93: implicated via orthology, IEA based on Rxra (Mmu)
- cst-1 (Serine/threonine-protein kinase cst-1 37kDa subunit): implicated via orthology, IEA based on STK4 (Hsa)
- cyp-33C3: marker via orthology, IEA based on CYP2C19 (Hsa)
- ced-9: marker via orthology, IEA based on Bcl2 (Rno), Bcl2l1 (Rno)
- hop-1: implicated via orthology, IEA based on Psn (Dme)
- asd-1: marker via orthology, IEA based on RBFOX1 (Hsa)
- unc-75: implicated via orthology, IEA based on CELF4 (Hsa), bru3 (Dme)
- egl-30: implicated via orthology, IEA based on Gnaq (Mmu)
- mtpn-1: marker via orthology, IEA based on MTPN (Hsa)
- nhr-129: implicated via orthology, IEA based on Rxra (Mmu)
- cyp-34A9: marker via orthology, IEA based on CYP2C19 (Hsa)
- unc-27: implicated via orthology, IEA based on TNNI3 (Hsa), Tnni3 (Rno), wupA (Dme)
- acl-3: implicated via orthology, IEA based on TAFAZZIN (Hsa)
- myo-1: implicated via orthology, IEA based on MYH7 (Hsa); IEA based on Mhc (Dme)
- cyp-35A4: marker via orthology, IEA based on CYP2C19 (Hsa)
- ctl-1: marker via orthology, IEA based on CAT (Hsa)
- nhr-136: implicated via orthology, IEA based on Rxra (Mmu)
- sup-12: implicated via orthology, IEA based on Rbm24 (Mmu)
- unc-22: marker via orthology, IEA based on TTN (Hsa) | implicated via orthology, IEA based on TTN (Hsa), ttn.2 (Dre)
- nhr-141 (Nuclear Hormone Receptor family): implicated via orthology, IEA based on Rxra (Mmu)
- tni-1: implicated via orthology, IEA based on TNNI3 (Hsa), Tnni3 (Rno), wupA (Dme)
- nep-1: marker via orthology, IEA based on ECE1 (Hsa)
- srp-8: implicated via orthology, IEA based on AGT (Hsa) | marker via orthology, IEA based on Agt (Rno)
- aptf-3: marker via orthology, IEA based on TFAP2A (Hsa)
- rsks-1: marker via orthology, IEA based on Rps6kb1 (Rno)
- nhr-168: implicated via orthology, IEA based on Rxra (Mmu)
- mua-6: implicated via orthology, IEA based on LMNA (Hsa)
- mbl-1: implicated via orthology, IEA based on mbl (Dme)
- cyp-33A1: marker via orthology, IEA based on CYP2C19 (Hsa)
- cyp-34A7: marker via orthology, IEA based on CYP2C19 (Hsa)
- cyp-34A6 (CYtochrome P450 family): marker via orthology, IEA based on CYP2C19 (Hsa)
- srp-2 (Serpin domain-containing protein): marker via orthology, IEA based on Agt (Rno) | implicated via orthology, IEA based on AGT (Hsa)
- cpl-1 (Cathepsin L-like): implicated via orthology, IEA based on Ctsl (Mmu)
- nhr-206: implicated via orthology, IEA based on Rxra (Mmu)
- tnt-4: implicated via orthology, IEA based on TNNT2 (Hsa)
- sgn-1: implicated via orthology, IEA based on SGCD (Hsa)
- asna-1: implicated via orthology, IEA based on GET3 (Hsa)
- apx-1: implicated via orthology, IEA based on Delta (Dme)
- deb-1: implicated via orthology, IEA based on VCL (Hsa)
- tni-4: implicated via orthology, IEA based on TNNI3 (Hsa), Tnni3 (Rno), wupA (Dme)
- stg-1: marker via orthology, IEA based on CACNG8 (Hsa)
- col-99: marker via orthology, IEA based on COL23A1 (Hsa)
- stim-1 (Stromal interaction molecule 1): implicated via orthology, IEA based on Stim (Dme)
- myo-5: implicated via orthology, IEA based on MYH7 (Hsa); IEA based on Mhc (Dme), Myh6 (Mmu)
- trx-1: marker via orthology, IEA based on TXN (Hsa)
- nhr-221: implicated via orthology, IEA based on Rxra (Mmu)
- tax-6: implicated via orthology, IEA based on Ppp3ca (Mmu)
- nep-8: marker via orthology, IEA based on ECE1 (Hsa)
- myo-3: implicated via orthology, IEA based on Mhc (Dme), Myh6 (Mmu)
- cri-2: implicated via orthology, IEA based on Timp3 (Mmu)
- csp-3: marker via orthology, IEA based on Casp8 (Rno)
- lev-11: implicated via orthology, IEA based on Tm2 (Dme)
- ymel-1: implicated via orthology, IEA based on Yme1l1 (Mmu)
- nep-11 (Neprilysin-11): marker via orthology, IEA based on ECE1 (Hsa)
- aptf-4 (Transcription factor aptf-4): marker via orthology, IEA based on TFAP2A (Hsa)
- exos-1: implicated via orthology, IEA based on CSL4 (Sce)
- unc-54: implicated via orthology, IEA based on MYH7 (Hsa); IEA based on Mhc (Dme), Myh6 (Mmu)
- fat-4: marker via orthology, IEA based on FADS2 (Hsa)
- cyp-33C9: marker via orthology, IEA based on CYP2C19 (Hsa)
- igdb-2 (Ig-like and fibronectin type-III domain-containing protein 2): implicated via orthology, IEA based on TTN (Hsa)
- ifa-3: implicated via orthology, IEA based on LMNA (Hsa)
- fox-1: marker via orthology, IEA based on RBFOX1 (Hsa)
- mlp-1: implicated via orthology, IEA based on CSRP3 (Hsa)
- mup-2: implicated via orthology, IEA based on TNNT2 (Hsa)
- Y105C5A.24: marker via orthology, IEA based on MAP3K7 (Hsa)
- mrps-12: implicated via orthology, IEA based on MRPS12 (Sce)
- ubc-9: marker via orthology, IEA based on UBE2I (Hsa)
- tnt-3: implicated via orthology, IEA based on TNNT2 (Hsa)
- mbk-1: implicated via orthology, IEA based on Dyrk1a (Rno)
- pyp-1: implicated via orthology, IEA based on PPA2 (Sce)
- cyp-33C5: marker via orthology, IEA based on CYP2C19 (Hsa)
- dgn-1: implicated via orthology, IEA based on Dag1 (Mmu)
- mab-9: implicated via orthology, IEA based on Tbx20 (Mmu)
- cyp-33C1: marker via orthology, IEA based on CYP2C19 (Hsa)
- cyp-33E2: marker via orthology, IEA based on CYP2C19 (Hsa)
- cyp-33C4: marker via orthology, IEA based on CYP2C19 (Hsa)
- cyp-35C1: marker via orthology, IEA based on CYP2C19 (Hsa)
- dys-1: marker via orthology, IEA based on DMD (Hsa) | implicated via orthology, IEA based on DMD (Hsa), Dmd (Rno)
- myo-2: implicated via orthology, IEA based on Mhc (Dme), Myh6 (Mmu); IEA based on MYH7 (Hsa)
- F43E2.11: implicated via orthology, IEA based on Mtch (Dme)
- alp-1: implicated via orthology, IEA based on LDB3 (Hsa), Pdlim5 (Mmu)
- cyp-33C12: marker via orthology, IEA based on CYP2C19 (Hsa)
- nhr-152: implicated via orthology, IEA based on Rxra (Mmu)
- trpa-1: implicated via orthology, IEA based on Trpa1 (Rno)
- dcr-1: implicated via orthology, IEA based on Dicer1 (Mmu)
- nhr-207: implicated via orthology, IEA based on Rxra (Mmu)
- cyp-34A5: marker via orthology, IEA based on CYP2C19 (Hsa)
- unc-89: marker via orthology, IEA based on OBSCN (Hsa)
- aptf-2: marker via orthology, IEA based on TFAP2A (Hsa)
- cyp-33B1: marker via orthology, IEA based on CYP2C19 (Hsa)
- col-104: marker via orthology, IEA based on COL21A1 (Hsa)
- daf-4: implicated via orthology, IEA based on TGFBR2 (Hsa)
- unc-120: implicated via orthology, IEA based on Srf (Mmu)
- drp-1: implicated via orthology, IEA based on Dnm1l (Mmu)

Further genes annotated to more specific terms (33):
- T07A5.1 (uncharacterized protein)
- W02B3.4 (uncharacterized protein)
- Y22D7AL.11 (W02B3.4-like N-terminal domain-containing protein)
- ant-1.4 (ADP/ATP translocase)
- unc-68 (Ryanodine receptor)
- sdha-1 (Succinate dehydrogenase)
- dot-1.4 (Histone-lysine N-methyltransferase, H3 lysine-79 specific)
- wah-1 (Pyr_redox_2 domain-containing protein)
- dnj-21 (Mitochondrial import inner membrane translocase subunit TIM14)
- hsp-17 (SHSP domain-containing protein)
- dot-1.1 (Histone-lysine N-methyltransferase, H3 lysine-79 specific)
- trp-2 (Transient receptor ion channel domain-containing protein)
- hsp-12.1 (SHSP domain-containing protein)
- hsp-12.3 (SHSP domain-containing protein)
- lin-45 (Raf homolog serine/threonine-protein kinase)
- spe-4 (Presenilin spe-4)
- hsp-12.2 (Heat shock protein Hsp-12.2)
- rpl-3 (Large ribosomal subunit protein uL3)
- hsp-12.6 (SHSP domain-containing protein)
- sta-1 (Signal transducer and activator of transcription 1)
- ant-1.2 (ADP/ATP translocase)
- ant-1.1 (ADP/ATP translocase)
- dot-1.2 (Histone-lysine N-methyltransferase, H3 lysine-79 specific)
- dot-1.3 (Histone-lysine N-methyltransferase, H3 lysine-79 specific)
- dot-1.5 (Histone-lysine N-methyltransferase, H3 lysine-79 specific)
- D1053.2 (Histone-lysine N-methyltransferase, H3 lysine-79 specific)
- ant-1.3 (ADP/ATP translocase)
- T07D3.4 (Nucleotidyltransferase family protein;W02B3.4-like N-terminal domain-containing protein)
- jph-1 (Junctophilin-1)
- W02B3.7 (uncharacterized protein)
- sdha-2 (Succinate dehydrogenase)
- atn-1 (Alpha-actinin, sarcomeric)
- ZK1128.7 (SHSP domain-containing protein)
